RBM25 (RNA binding motif protein 25) (part 4 of 6)
Homo sapiens, GTRD 20.06

Method: at least one ChIP-seq meta-cluster of the factor in the promoter, -1000 to +100 bp from the transcription start site

Bound genes, continued:
H3C7, H3C9P, H3P1, H3P41, H3P42, H3P45, H4C1, H4C11, H4C12, H4C2, H4C3, H4C5, H4C8, H6PD, HABP4, HACD2, HACE1, HACL1, HACL2, HADH, HADHA, HADHB, HAGH, HAGHL, HAGLR,
HAL, HAMP, HAPLN4, HAPSTR1, HAR1B, HARBI1, HAS3, HASPIN, HAT1, HAUS1, HAUS3, HAUS4, HAUS5, HAUS5-DT, HAUS6, HAUS7, HAUS8, HAVCR1, HAVCR2, HAX1, HBA1, HBE1, HBG2, HBP1, HBQ1,
HBS1L, HCCS, HCCS-DT, HCFC1, HCFC1R1, HCFC2, HCG15, HCG18, HCG20, HCG25, HCG9, HCN1, HCN2, HCN3, HCP5, HCRTR1, HDAC1, HDAC10, HDAC11, HDAC11-AS1, HDAC2, HDAC4, HDAC4-AS1, HDAC5, HDAC6,
HDAC7, HDAC8, HDDC2, HDDC3, HDGF, HDGFL2, HDGFL3, HDHD5, HDHD5-AS1, HDIP1, HDLBP, HEATR1, HEATR3, HEATR4, HEATR5A, HEATR5A-DT, HEATR5B, HEATR6, HEBP1, HEBP2, HECTD1, HECTD2, HECTD3, HECW2, HEG1,
HELB, HELLS, HELQ, HELZ, HELZ2, HEMGN, HEMK1, HEMK2, HEPACAM, HEPH, HERC1, HERC2P2, HERC3, HERC5, HERC6, HERPUD1, HERPUD2, HERPUD2-AS1, HES1, HES2, HES4, HES6, HES7, HEXB, HEXD,
HEXIM1, HEXIM2, HEY1, HEY2, HEY2-AS1, HEYL, HGFAC, HGH1, HGS, HGSNAT, HHAT, HHATL, HHEX, HIBADH, HIBCH, HIC1, HID1, HIF1A, HIF1AN, HIF3A, HIGD1A, HIGD2A, HIKESHI, HIKESHIP2, HINFP,
HINT1, HINT2, HINT3, HIP1, HIP1R, HIPK1, HIPK1-AS1, HIPK2, HIPK3, HIPK4, HIRA, HIRIP3, HISLA, HIST1H3B, HIST1H3C, HIVEP1, HIVEP3, HJURP, HJV, HK1, HK2, HK2-DT, HLA-A, HLA-B, HLA-C,
HLA-DMA, HLA-DMB, HLA-DOB, HLA-DPB1, HLA-DPB2, HLA-DQA1, HLA-DQB1, HLA-DRA, HLA-DRB1, HLA-E, HLA-F, HLA-F-AS1, HLA-H, HLA-J, HLA-L, HLCS, HLCS-AS1, HLF, HLTF, HLX, HLX-AS1, HM13, HM13-AS1, HMBOX1, HMBS,
HMCES, HMCN1, HMCN2, HMG20A, HMG20B, HMGA1, HMGA2, HMGA2-AS1, HMGB1, HMGB1P43, HMGB2, HMGB3, HMGB3P22, HMGCR, HMGCS1, HMGCS2, HMGN1, HMGN1P9, HMGN2, HMGN3, HMGN4, HMGN5, HMGXB4, HMMR, HMOX1,
HMOX2, HMX1, HMX3, HNF1A, HNF1A-AS1, HNF4A, HNF4A-AS1, HNRNPA0, HNRNPA1, HNRNPA2B1, HNRNPA3, HNRNPA3P3, HNRNPAB, HNRNPC, HNRNPD, HNRNPDL, HNRNPF, HNRNPH2, HNRNPH3, HNRNPK, HNRNPL, HNRNPLL, HNRNPM, HNRNPMP2, HNRNPR,
HNRNPU, HNRNPUL1, HNRNPUL2, HNRNPUL2-BSCL2, HOGA1, HOMER1, HOMER2, HOMEZ, HOOK1, HOOK2, HOOK3, HOTAIRM1, HOXA1, HOXA10, HOXA11-AS, HOXA13, HOXA3, HOXA4, HOXA6, HOXA7, HOXA9, HOXB-AS1, HOXB-AS3, HOXB2, HOXB3,
HOXB5, HOXB6, HOXB7, HOXB9, HOXC-AS1, HOXC10, HOXC12, HOXC13, HOXC4, HOXC5, HOXC6, HOXC9, HOXD1, HOXD10, HOXD13, HOXD3, HP1BP3, HPCA, HPCAL1, HPCAL4, HPD, HPN, HPN-AS1, HPR, HPS1,
HPS4, HPS5, HPS6, HPX, HRAS, HRC, HRCT1, HRGP1, HRH3, HS1BP3, HS1BP3-IT1, HS2ST1, HS3ST1, HS3ST2, HS3ST3A1, HS3ST3B1, HS3ST5, HS6ST1, HS6ST2, HSBP1, HSCB, HSD11B1L, HSD11B2, HSD17B1, HSD17B10,
HSD17B11, HSD17B12, HSD17B14, HSD17B2, HSD17B3, HSD17B7, HSD17B8, HSD3B7, HSD52, HSDL1, HSDL2, HSF1, HSF2, HSF2BP, HSF4, HSH2D, HSP90AA1, HSP90AB1, HSP90B1, HSPA12A, HSPA13, HSPA14, HSPA1A, HSPA1B, HSPA1L,
HSPA2, HSPA2-AS1, HSPA4, HSPA5, HSPA5-DT, HSPA6, HSPA8, HSPA8P3, HSPA9, HSPB1, HSPB6, HSPB7, HSPB8-AS1, HSPB9, HSPBP1, HSPD1, HSPE1, HSPE1-MOB4, HSPG2, HSPH1, HTATSF1, HTD2, HTR1D, HTR3B, HTR3D,
HTR3E, HTR5A, HTR6, HTR7, HTR7P1, HTRA2, HTT, HTT-AS, HUS1, HUWE1, HVCN1, HYAL2, HYAL3, HYCC1, HYCC2, HYDIN, HYI, HYKK, HYLS1, HYMAI, HYOU1, HYPK, IAH1, IARS1, IARS2,
IBA57, IBA57-DT, IBTK, ICA1L, ICAM1, ICAM2, ICAM3, ICAM4, ICE1, ICE2, ICMT, ICMT-DT, ICOS, ID1, ID2, ID2-AS1, ID3, ID4, IDH1, IDH1-AS1, IDH2, IDH3A, IDH3B, IDH3G, IDI1,
IDS, IDUA, IER2, IER3IP1, IER5, IER5L, IFFO1, IFFO2, IFI27, IFI27L1, IFI30, IFI6, IFIT2, IFIT3, IFIT5, IFITM1, IFITM10, IFITM2, IFITM3, IFITM9P, IFNA2, IFNAR1, IFNAR2-IL10RB, IFNL4P1, IFNLR1,
IFRD1, IFRD2, IFT122, IFT140, IFT172, IFT20, IFT22, IFT25, IFT27, IFT46, IFT52, IFT54, IFT56, IFT57, IFT74, IFT74-AS1, IFT80, IFTAP, IGDCC3, IGF1R, IGF2, IGF2-AS, IGF2BP2, IGF2BP2-AS1, IGF2BP3,
IGF2R, IGFALS, IGFBP2, IGFBP3, IGFBP4, IGFBP6, IGFBPL1, IGFL2, IGFL4, IGFLR1, IGHA1, IGHA2, IGHMBP2, IGHV3-30-2, IGKV6D-41, IGLL5, IGLV1-47, IGLV1-51, IGLV11-55, IGLV4-60, IGLV4-69, IGLV6-57, IGLV9-49, IGLVV-66, IGSF11,
IGSF21, IGSF23, IGSF3, IGSF8, IGSF9, IGSF9B, IHH, IK, IKBIP, IKBKB, IKBKB-DT, IKBKE, IKBKG, IKZF3, IKZF5, IL10RA, IL11, IL11RA, IL12A, IL12RB1, IL13RA1, IL15RA, IL17B, IL17D, IL17RA,
IL17RC, IL17RD, IL17RE, IL18R1, IL1R1, IL1R2, IL1RAP, IL20RA, IL21R, IL22RA2, IL23A, IL23R, IL27, IL2RB, IL33R, IL34, IL40, IL4I1, IL4R, IL5, IL5RA, IL6, IL6R, IL6ST, IL6ST-DT,
ILF2, ILF3, ILF3-DT, ILK, ILKAP, ILRUN, IMMP1L, IMMP2L, IMMT, IMP3, IMP3P2, IMP4, IMPA1, IMPA2, IMPACT, IMPDH1, IMPDH2, INAFM1, INAVA, INCA1, INCENP, INF2, ING1, ING2, ING2-DT,
ING3, ING4, ING5, INHBE, INIP, INKA1, INKA2, INKA2-AS1, INO80, INO80B, INO80B-WBP1, INO80C, INO80D, INPP5A, INPP5B, INPP5D, INPP5F, INPP5K, INPPL1, INSIG1, INSIG1-DT, INSL6, INSM2, INSR, INSRR,
INSYN2B, INTS1, INTS10, INTS11, INTS12, INTS13, INTS14, INTS15, INTS2, INTS3, INTS4, INTS5, INTS6, INTS6-AS1, INTS6L, INTS6L-AS1, INTS7, INTS8, INTS9, INTU, INVS, IP6K1, IP6K2, IP6K3, IPMK,
IPO11, IPO13, IPO4, IPO5, IPO8, IPO9, IPO9-AS1, IPPK, IQANK1, IQCB1, IQCC, IQCE, IQCF4P, IQCH, IQCH-AS1, IQCK, IQCN, IQGAP1, IQGAP2, IQSEC1, IQSEC2, IQSEC3, IRAG1-AS1, IRAK1, IRAK2,
IREB2, IRF1, IRF2, IRF2-DT, IRF2BP1, IRF2BP2, IRF3, IRF5, IRF8, IRGM, IRGQ, IRS2, IRS4, IRX3, IRX5, IRX6, ISCA1, ISCA2, ISCU, ISG15, ISG20, ISG20L2, ISL1, ISL1-DT, ISL2,
ISLR2, ISM1, ISOC1, ISOC2, IST1, ISY1, ISY1-RAB43, ISYNA1, ISYNA1P1, ITFG1, ITFG2, ITFG2-AS1, ITGA1, ITGA11, ITGA2, ITGA2B, ITGA3, ITGA4, ITGA7, ITGA9, ITGA9-AS1, ITGAE, ITGAL, ITGAM, ITGAV,
ITGB1, ITGB1-DT, ITGB1BP1, ITGB2, ITGB3, ITGB3BP, ITGB4, ITGB5, ITGB6, ITGB7, ITGB8, ITIH1, ITIH4, ITIH5, ITK, ITM2B, ITM2C, ITPK1, ITPKC, ITPR1, ITPR2, ITPR3, ITPRID2, ITPRIPL2, ITSN1,
ITSN2, IVD, IVNS1ABP, IWS1, IZUMO1, IZUMO2, IZUMO4, JADE1, JADE2, JAK1, JAK2, JAK3, JAKMIP1, JAKMIP1-DT, JAKMIP2, JAM3, JAML, JARID2, JARID2-AS1, JCAD, JCHAIN, JDP2, JKAMP, JMJD1C, JMJD4,
JMJD6, JMJD8, JMY, JOSD1, JOSD2, JPT1, JPT2, JPX, JRK, JRKL, JSRP1, JTB, JUNB, JUND, JUP, KALRN, KANK1, KANK2, KANK3, KANSL1, KANSL1-AS1, KANSL1L, KANSL2, KANSL3, KANTR,
KARS1, KASH5, KAT14, KAT2A, KAT2B, KAT6A, KAT6B, KAT7, KAT8, KATNA1, KATNAL1, KATNAL2, KATNB1, KATNBL1, KATNIP, KAZALD1, KAZN, KBTBD13, KBTBD2, KBTBD3, KBTBD6, KBTBD6-DT, KBTBD7, KBTBD8, KCMF1,
KCNAB1, KCNAB2, KCNB1, KCNC1, KCNC3, KCND1, KCNE3, KCNG1, KCNG4, KCNH1, KCNH2, KCNH3, KCNH4, KCNH6, KCNIP2, KCNIP2-AS1, KCNIP3, KCNJ10, KCNJ11, KCNJ2, KCNJ2-AS1, KCNJ4, KCNJ5-AS1, KCNJ6, KCNK1,
KCNK10, KCNK12, KCNK5, KCNK6, KCNK9, KCNMB1, KCNN1, KCNN3, KCNN4, KCNQ1OT1, KCNQ2, KCNQ4, KCNS3, KCNT1, KCTD10, KCTD13, KCTD14, KCTD16, KCTD17, KCTD18, KCTD19, KCTD2, KCTD20, KCTD21, KCTD21-AS1,
KCTD3, KCTD5, KCTD6, KCTD7, KCTD8, KCTD9, KDELR1, KDELR2, KDELR3, KDF1, KDM1A, KDM1B, KDM2A, KDM2B, KDM3A, KDM3B, KDM4A, KDM4B, KDM4D, KDM5A, KDM5B, KDM5D, KDM6A, KDM6B, KDM7A,
KDM7A-DT, KDM8, KDSR, KDSR-DT, KEAP1, KHDC4, KHDRBS1, KHDRBS2, KHDRBS3, KHK, KHNYN, KHSRP, KIAA0232, KIAA0319, KIAA0319L, KIAA0408, KIAA0513, KIAA0586, KIAA0753, KIAA0825, KIAA0930, KIAA1191, KIAA1217, KIAA1328, KIAA1328P1,
KIAA1549, KIAA1586, KIAA1614-AS1, KIAA1671, KIAA1755, KIAA1958, KIAA2013, KIAA2013P1, KIDINS220, KIF11, KIF12, KIF13A, KIF13B, KIF14, KIF16B, KIF17, KIF18A, KIF18B, KIF19, KIF1A, KIF1B, KIF1C, KIF20A, KIF20B, KIF21A,
KIF21B, KIF22, KIF23, KIF23-AS1, KIF27, KIF2A, KIF2C, KIF3A, KIF3B, KIF3C, KIF4A, KIF5A, KIF5B, KIF6, KIF9, KIFAP3, KIFBP, KIFC1, KIFC2, KIFC3, KILH, KIN, KIRREL3, KISS1, KISS1R,
KITLG, KIZ, KLB, KLC1, KLC2, KLC3, KLC4, KLF10, KLF11, KLF13, KLF15, KLF16, KLF3, KLF5, KLF6, KLF7, KLHDC1, KLHDC10, KLHDC2, KLHDC4, KLHDC8A, KLHDC8B, KLHDC9, KLHL10, KLHL11,
KLHL12, KLHL17, KLHL18, KLHL2, KLHL20, KLHL21, KLHL22, KLHL24, KLHL25, KLHL26, KLHL27, KLHL28, KLHL29, KLHL3, KLHL31, KLHL32, KLHL35, KLHL36, KLHL41, KLHL42, KLHL6, KLHL7, KLHL8, KLHL9, KLK10,
KLK15, KLK4, KLK6, KLK8, KLLN, KLRF1, KLRG1, KLRG2, KMO, KMT2A, KMT2B, KMT2C, KMT2D, KMT2E, KMT5A, KMT5B, KMT5C, KNL1, KNOP1, KNTC1, KPNA1, KPNA2, KPNA3, KPNA4, KPNA5,
KPNA6, KPNB1, KPNB1-DT, KPTN, KRABD3, KRABD5, KRAS, KRCC1, KREMEN1, KRI1, KRIT1, KRR1, KRT14, KRT15, KRT16, KRT16P1, KRT18, KRT18P12, KRT18P35, KRT18P68, KRT222, KRT224P, KRT4, KRT42P, KRT7,
KRT75, KRT77, KRT79, KRT8, KRT86, KRT87P, KRT89P, KRT8P11, KRT8P45, KRT8P52, KRTAP10-12, KRTAP5-14P, KRTAP5-5, KRTAP5-AS1, KRTCAP2, KRTDAP, KSR1, KSR2, KTN1, KTN1-AS1, KXD1, KYAT1, KYAT3, KYNU, L1TD1,
L2HGDH, L34079.3, L3HYPDH, L3MBTL1, L3MBTL2, L3MBTL3, LACTB, LACTB2, LACTB2-AS1, LAG3, LAGE3, LAIR1, LAMA3, LAMA4, LAMA5, LAMB1, LAMC1, LAMC3, LAMP1, LAMP2, LAMP3, LAMTOR1, LAMTOR2, LAMTOR3, LAMTOR4,
LAMTOR5, LAMTOR5-AS1, LANCL1, LANCL2, LAPTM4B, LAPTM5, LARGE1, LARGE1-AS1, LARP1, LARP1B, LARP4, LARP4B, LARP7, LARS1, LARS2, LAS1L, LASP1, LAT, LAT2, LATS1, LATS2, LBHD1, LBHD2, LBR, LBX2,
LCA5, LCA5L, LCDR, LCE1C, LCIIAR, LCK, LCLAT1, LCMT1, LCMT1-AS1, LCN8, LCOR, LCORL, LCP2, LCTL, LDAF1, LDB1, LDHA, LDHB, LDHD, LDLR, LDLRAD2, LDLRAD4, LDLRAP1, LEKR1, LEMD1-DT,
LEMD2, LEMD3, LENG1, LENG8, LENG8-AS1, LEO1, LEPR, LEPROT, LEPROTL1, LETM1, LETM2, LETMD1, LFNG, LGALS1, LGALS12, LGALS3BP, LGALS4, LGALS7B, LGALS9, LGALSL, LGI1, LGI4, LGMN, LGR4, LGR6,
LHB, LHFPL5, LHPP, LHX1, LHX1-DT, LHX2, LHX6, LIAS, LIAT1, LIF, LIG1, LIG4, LILRB3, LILRB4, LIM2, LIMA1, LIMCH1, LIMD1, LIMD2, LIME1, LIMK1, LIMK2, LIMS1, LIMS2, LIN28B,
LIN28B-AS1, LIN37, LIN52, LIN54, LIN7B, LIN7C, LIN9, LINC-PINT, LINC00051, LINC00112, LINC00229, LINC00240, LINC00254, LINC00323, LINC00339, LINC00351, LINC00355, LINC00379, LINC00385, LINC00396, LINC00427, LINC00466, LINC00467, LINC00471, LINC00472,
LINC00479, LINC00489, LINC00494, LINC00520, LINC00523, LINC00539, LINC00561, LINC00564, LINC00606, LINC00609, LINC00618, LINC00620, LINC00624, LINC00628, LINC00635, LINC00640, LINC00642, LINC00648, LINC00652, LINC00654, LINC00662, LINC00665, LINC00668, LINC00680, LINC00682,
LINC00690, LINC00839, LINC00853, LINC00856, LINC00857, LINC00868, LINC00869, LINC00881, LINC00886, LINC00910, LINC00917, LINC00921, LINC00922, LINC00926, LINC00934, LINC00937, LINC00951, LINC00958, LINC00964, LINC00974, LINC01003, LINC01010, LINC01011, LINC01012, LINC01029,
LINC01068, LINC01089, LINC01093, LINC01115, LINC01116, LINC01121, LINC01124, LINC01126, LINC01128, LINC01132, LINC01134, LINC01144, LINC01145, LINC01149, LINC01169, LINC01177, LINC01191, LINC01194, LINC01231, LINC01234, LINC01250, LINC01257, LINC01260, LINC01266, LINC01270,
LINC01273, LINC01275, LINC01276, LINC01293, LINC01300, LINC01305, LINC01315, LINC01322, LINC01331, LINC01336, LINC01359, LINC01393, LINC01398, LINC01399, LINC01409, LINC01411, LINC01426, LINC01431, LINC01443, LINC01446, LINC01456, LINC01460, LINC01503, LINC01504, LINC01511,
LINC01516, LINC01523, LINC01535, LINC01547, LINC01549, LINC01550, LINC01565, LINC01567, LINC01569, LINC01572, LINC01574, LINC01586, LINC01587, LINC01600, LINC01606, LINC01607, LINC01629, LINC01635, LINC01639, LINC01648, LINC01671, LINC01686, LINC01690, LINC01694, LINC01703,
LINC01734, LINC01742, LINC01756, LINC01757, LINC01767, LINC01770, LINC01775, LINC01778, LINC01779, LINC01794, LINC01805, LINC01819, LINC01820, LINC01829, LINC01833, LINC01844, LINC01849, LINC01852, LINC01864, LINC01888, LINC01902, LINC01909, LINC01923, LINC01929, LINC01933,
LINC01960, LINC01962, LINC01970, LINC01972, LINC01978, LINC01981, LINC01990, LINC02008, LINC02018, LINC02026, LINC02028, LINC02029, LINC02044, LINC02050, LINC02068, LINC02074, LINC02093, LINC02104, LINC02118, LINC02130, LINC02139, LINC02168, LINC02169, LINC02175, LINC02179,
LINC02193, LINC02202, LINC02210, LINC02210-CRHR1, LINC02213, LINC02226, LINC02236, LINC02248, LINC02250, LINC02251, LINC02275, LINC02281, LINC02288, LINC02321, LINC02323, LINC02324, LINC02328, LINC02331, LINC02356, LINC02361, LINC02363, LINC02372, LINC02381, LINC02387, LINC02395,
LINC02396, LINC02410, LINC02418, LINC02432, LINC02436, LINC02453, LINC02454, LINC02458, LINC02475, LINC02476, LINC02506, LINC02517, LINC02522, LINC02525, LINC02535, LINC02537, LINC02569, LINC02572, LINC02577, LINC02579, LINC02590, LINC02593, LINC02596, LINC02609, LINC02611,
LINC02613, LINC02614, LINC02684, LINC02704, LINC02709, LINC02710, LINC02722, LINC02724, LINC02733, LINC02744, LINC02747, LINC02749, LINC02762, LINC02763, LINC02777, LINC02783, LINC02798, LINC02800, LINC02809, LINC02833, LINC02837, LINC02846, LINC02860, LINC02863, LINC02868,
LINC02870, LINC02884, LINC02889, LINC02897, LINC02901, LINC02912, LINC02927, LINC02953, LINC02955, LINC02971, LINC02980, LINC02985, LINC02987, LINC03009, LINC03011, LINC03034, LINC03036, LINC03040, LINC03046, LINC03048, LINC03050, LINC03057, LINC03100, LINC03102, LINC03122,
LINC03129, LINC03143, LINC03235, LINGO1, LINGO1-AS2, LINS1, LIPA, LIPC, LIPE, LIPG, LIPM, LIPT1, LIPT2-AS1, LITAF, LITATS1, LIX1, LIX1L, LIX1L-AS1, LLGL1, LLGL2, LLPH, LLPH-DT, LMAN1, LMAN1L, LMAN2,
LMAN2L, LMBR1, LMBR1L, LMBRD2, LMCD1, LMF1, LMF2, LMLN, LMNA, LMNB1, LMNB1-DT, LMNB2, LMNTD1, LMNTD2, LMO2, LMO4, LMOD1, LMTK1, LMTK2, LMTK3, LMX1B, LMX1B-DT, LNC-LBCS, LNC-RHL1, LNCATV,
LNCMB1, LNCMB2, LNCOC1, LNCTAM34A, LNP1, LNPEP, LNPK, LNX2, LOC100128059, LOC100128334, LOC100128674, LOC100128770, LOC100130612, LOC100131496, LOC100132078, LOC100133225, LOC100287430, LOC100287840, LOC100288637, LOC100288763, LOC100289230, LOC100289479, LOC100418723, LOC100418888, LOC100419762,
LOC100419861, LOC100419928, LOC100420083, LOC100420879, LOC100421513, LOC100421868, LOC100421910, LOC100422399, LOC100505942, LOC100506235, LOC100506405, LOC100506474, LOC100506911, LOC100507384, LOC100507562, LOC100652758, LOC100652967, LOC100996437, LOC100996660, LOC101926907, LOC101926964, LOC101927259, LOC101927269, LOC101927413, LOC101927468,
LOC101927572, LOC101927608, LOC101927609, LOC101927657, LOC101927687, LOC101927702, LOC101927708, LOC101927727, LOC101927793, LOC101927993, LOC101928053, LOC101928093, LOC101928450, LOC101928525, LOC101928557, LOC101928565, LOC101928622, LOC101928682, LOC101928782, LOC101928893, LOC101928894, LOC101929021, LOC101929270, LOC101929408, LOC101929413,
LOC101929488, LOC101929494, LOC101929536, LOC101929566, LOC101929609, LOC101929657, LOC101929698, LOC101929756, LOC102723324, LOC102723566, LOC102723834, LOC102723971, LOC102724023, LOC102724220, LOC102724877, LOC104613533, LOC105274304, LOC105369147, LOC105369167, LOC105369885, LOC105370024, LOC105370061, LOC105370460, LOC105370532, LOC105370645,
LOC105370764, LOC105370777, LOC105370791, LOC105370792, LOC105370829, LOC105370921, LOC105370941, LOC105371062, LOC105371083, LOC105371090, LOC105371430, LOC105371574, LOC105371734, LOC105371789, LOC105372146, LOC105372165, LOC105372244, LOC105372295, LOC105372430, LOC105372435, LOC105372480, LOC105372705, LOC105372725, LOC105372969, LOC105372990,
LOC105373314, LOC105373418, LOC105373496, LOC105373888, LOC105373974, LOC105374235, LOC105374308, LOC105374655, LOC105374796, LOC105374910, LOC105375070, LOC105375523, LOC105375589, LOC105375743, LOC105376060, LOC105376292, LOC105376654, LOC105377134, LOC105377329, LOC105378044, LOC105378305, LOC105379109, LOC105379230, LOC105379342, LOC105379699,
LOC107984643, LOC107984807, LOC107984851, LOC107984948, LOC107985532, LOC107985579, LOC107986277, LOC112267969, LOC112268176, LOC112268198, LOC115308161, LOC122526780, LOC124900174, LOC124900193, LOC124900202, LOC124900217, LOC124900227, LOC124900245, LOC124900247, LOC124900270, LOC124900275, LOC124900291, LOC124900316, LOC124900329, LOC124900333,
LOC124900339, LOC124900345, LOC124900369, LOC124900372, LOC124900375, LOC124900380, LOC124900383, LOC124900398, LOC124900399, LOC124900400, LOC124900421, LOC124900428, LOC124900430, LOC124900448, LOC124900504, LOC124900516, LOC124900521, LOC124900529, LOC124900531, LOC124900559, LOC124901355, LOC124901449, LOC124901508, LOC124901582, LOC124901612,
LOC124901861, LOC124902280, LOC124902453, LOC124902477, LOC124902609, LOC124902709, LOC124902769, LOC124902860, LOC124902923, LOC124903031, LOC124903098, LOC124903100, LOC124903398, LOC124903629, LOC124903667, LOC124903670, LOC124903852, LOC124903931, LOC124904048, LOC124904072, LOC124904154, LOC124904411, LOC124904522, LOC124904542, LOC124904544,
LOC124904613, LOC124904642, LOC124904686, LOC124904687, LOC124904695, LOC124904795, LOC124904812, LOC124904882, LOC124904890, LOC124904917, LOC124904965, LOC124904972, LOC124904974, LOC124905068, LOC124905119, LOC124905134, LOC124906146, LOC124906194, LOC124906195, LOC124906209, LOC124906379, LOC124906892, LOC124907725, LOC124909425, LOC127814295,
LOC154449, LOC158434, LOC283038, LOC283683, LOC284788, LOC389602, LOC401913, LOC441179, LOC441239, LOC442497, LOC613206, LOC644169, LOC645967, LOC646012, LOC646828, LOC729732, LOC730098, LOC730338, LOC791091, LONP1, LONP2, LONRF3, LOX, LOXL1, LOXL1-AS1,
LOXL2, LOXL3, LOXL4, LPAR1, LPAR2, LPAR6, LPCAT1, LPCAT2, LPCAT3, LPCAT4, LPGAT1, LPGAT1-AS1, LPIN1, LPIN2, LPIN3, LPP, LPP-AS2, LPXN, LRAT, LRATD1, LRATD2, LRBA, LRCH1, LRCH4, LRFN1,
LRFN2, LRFN3, LRFN4, LRG1, LRIF1, LRIG1, LRIG2, LRIG2-DT, LRIG3, LRIG3-DT, LRP1, LRP10, LRP11, LRP12, LRP2, LRP2BP, LRP3, LRP4, LRP4-AS1, LRP5, LRP5L, LRP6, LRP8, LRPPRC, LRR1,
LRRC10B, LRRC14, LRRC15, LRRC17, LRRC20, LRRC23, LRRC25, LRRC27, LRRC28, LRRC3, LRRC3-DT, LRRC32, LRRC34, LRRC36, LRRC37A17P, LRRC37A3, LRRC37A5P, LRRC37B, LRRC3B, LRRC40, LRRC41, LRRC42, LRRC45, LRRC46, LRRC47,
LRRC49, LRRC4C, LRRC51, LRRC52-AS1, LRRC56, LRRC59, LRRC61, LRRC71, LRRC74B, LRRC75B, LRRC78P, LRRC8A, LRRC8B, LRRC8D, LRRC8E, LRRC9, LRRCC1, LRRD1, LRRFIP2, LRRIQ1, LRRIQ3, LRRK2, LRRTM3, LRSAM1, LRWD1,
LSG1, LSM1, LSM10, LSM11, LSM14A, LSM14B, LSM2, LSM3, LSM4, LSM5, LSM6, LSM7, LSM8, LSP1, LSP1P4, LSR, LSS, LST1, LTA4H, LTAP1, LTBP1, LTBP3, LTBP4, LTBR, LTN1,
LTO1, LTV1, LUC7L, LUC7L2, LUC7L3, LUCAT1, LURAP1L, LURAP1L-AS1, LUZP1, LY6G5C, LY6S-AS1, LYAR, LYL1, LYPD4, LYPD6, LYPLA1, LYPLA2, LYPLAL1, LYPLAL1-DT, LYRM1, LYRM4, LYRM4-AS1, LYRM7, LYRM9, LYSMD1,
LYSMD3, LYSMD4, LYST, LYZ, LZIC, LZTFL1, LZTR1, LZTS1, LZTS2, LZTS3, M6PR, MAB21L3, MAB21L4, MACF1, MACIR, MACO1, MACROD1, MACROD2, MACROH2A1, MAD1L1, MAD2L1BP, MAD2L2, MADCAM1, MAEA, MAEL,
MAF, MAF1, MAFA, MAFB, MAFF, MAFG, MAFK, MAFTRR, MAGEA12, MAGED1, MAGED2, MAGEF1, MAGEH1, MAGI1, MAGI1-AS1, MAGI3, MAGIX, MAGOH, MAGOH-DT, MAGOHB, MAGT1, MAHAC, MAIP1, MAK, MAK16,
MAL2, MALAT1, MALL, MALT1, MAMDC2-AS1, MAML1, MAML2, MAML3, MAMSTR, MAN1A1, MAN1A2, MAN1B1, MAN1B1-DT, MAN1C1, MAN2A1, MAN2A2, MAN2B1, MAN2B2, MAN2C1, MANBAL, MANCR, MANEA-DT, MANEAL, MANF, MAOB,
MAP1A, MAP1B, MAP1LC3A, MAP1LC3B, MAP1LC3B2, MAP1S, MAP2, MAP2K1, MAP2K2, MAP2K3, MAP2K4, MAP2K5, MAP2K5-DT, MAP2K6, MAP2K7, MAP3K1, MAP3K10, MAP3K11, MAP3K12, MAP3K13, MAP3K14, MAP3K15, MAP3K19, MAP3K2, MAP3K20,
MAP3K21, MAP3K3, MAP3K4, MAP3K4-AS1, MAP3K5, MAP3K6, MAP3K7, MAP3K7CL, MAP3K8, MAP3K9, MAP3K9-DT, MAP4, MAP4K1, MAP4K2, MAP4K3, MAP4K4, MAP4K5, MAP7-AS1, MAP7D1, MAP7D2, MAP7D3, MAP9, MAPDA, MAPK1, MAPK10,
MAPK11, MAPK12, MAPK13, MAPK14, MAPK1IP1L, MAPK3, MAPK6, MAPK6-DT, MAPK7, MAPK8, MAPK8IP1, MAPK8IP3, MAPK9, MAPK9-DT, MAPKAP1, MAPKAPK3, MAPKAPK5, MAPKAPK5-AS1, MAPKBP1, MAPRE1, MAPRE2, MAPRE3, MAPRE3-AS1, MAPT, MAPT-IT1,
MARCHF10, MARCHF2, MARCHF3, MARCHF4, MARCHF6, MARCHF6-DT, MARCHF7, MARCHF8, MARCHF9, MARCKS, MARCKSL1, MARF1, MARK2, MARK2P19, MARK3, MARK4, MARS1, MARS2, MARVELD2, MASCRNA, MASP1, MAST1, MAST3, MAST4, MAT2A,
MAT2B, MATCAP1, MATCAP2, MATK, MATN1-AS1, MATN2, MATN4, MATR3, MAU2, MAVS, MAZ, MB, MB21D2, MBD1, MBD2, MBD3, MBD3L1, MBD4, MBD6, MBIP, MBL1P, MBLAC1, MBNL1, MBNL2, MBOAT1,
MBOAT2, MBOAT4, MBOAT7, MBP, MBTD1, MBTPS1, MC3R, MC5R, MCAM, MCAT, MCC, MCCC1, MCCC2, MCEE, MCF2L, MCFD2, MCIDAS, MCL1, MCM10, MCM2, MCM3, MCM3AP, MCM3AP-AS1, MCM4, MCM5,
MCM6, MCM7, MCM8, MCM8-AS1, MCM9, MCOLN1, MCPH1, MCPH1-DT, MCRIP1, MCRIP2, MCRS1, MCTP1, MCTS2, MCU, MCUR1, MDC1, MDFI, MDGA1, MDH1, MDH1B, MDH2, MDK, MDM2, MDM4, MDN1,
MDS2, ME2, MEAF6, MEAK7, MECOM, MECP2, MECR, MED1, MED10, MED11, MED12L, MED13, MED13L, MED15, MED15P9, MED16, MED17, MED18, MED19, MED21, MED22, MED23, MED24, MED25, MED26,
MED27, MED29, MED30, MED31, MED4, MED7, MED8, MEF2A, MEF2C, MEF2C-AS1, MEF2C-AS2, MEF2D, MEGF10, MEGF8, MEGF9, MEIG1, MEIOB, MEIS1, MEIS2, MEIS3, MELK, MELTF, MELTF-AS1, MEMO1, MEN1,
MEOX1, MERTK, MET, METAP1, METAP1D, METAP2, Metazoa_SRP, METRN, METTL13, METTL14, METTL14-DT, METTL15, METTL16, METTL17, METTL18, METTL21A, METTL22, METTL23, METTL25, METTL25B, METTL26, METTL27, METTL3, METTL5, METTL8,
METTL9, MEX3A, MEX3B, MEX3C, MFAP2, MFAP3, MFF, MFF-DT, MFGE8, MFHAS1, MFN1, MFN2, MFNG, MFRP, MFSD1, MFSD11, MFSD12, MFSD2A, MFSD2B, MFSD6, MFSD8, MGA, MGAT1, MGAT2, MGAT3,
MGAT3-AS1, MGAT4A, MGAT4B, MGAT5, MGAT5B, MGC12916, MGC16275, MGME1, MGMT, MGRN1, MGST1, MGST2, MGST3, MHENCR, MIA, MIA2, MIA2-AS1, MIA3, MIAT, MIB1, MIB2, MICA, MICAL2, MICAL3, MICALL2,
MICB, MICOS10, MICOS10-DT, MICOS13, MICU1, MICU2, MICU3, MID1, MID1IP1, MID2, MIDEAS, MIDEAS-AS1, MIDN, MIEF2, MIEN1, MIER1, MIER2, MIER3, MIF, MIF4GD, MIF4GD-DT, MIGA2, MIIP, MILIP, MIMS1,
MIMS2, MIMT1, MINAR1, MINCR, MINDY1, MINDY2, MINDY2-DT, MINDY3, MINDY4, MINK1, MIOS, MIOX, MIPOL1, MIR1-1HG, MIR100HG, MIR1180, MIR1205, MIR1207, MIR1238, MIR1243, MIR1249, MIR1250, MIR1256, MIR1277, MIR1289-1,
MIR129-2, MIR1293, MIR1302-3, MIR130AHG, MIR132, MIR138-1, MIR145, MIR148A, MIR149, MIR151B, MIR153-1, MIR1538, MIR17HG, MIR181A2HG, MIR181C, MIR181D, MIR1827, MIR191, MIR1915, MIR193A, MIR193B, MIR193BHG, MIR199B, MIR200C, MIR200CHG,
MIR210, MIR210HG, MIR2113HG, MIR212, MIR219A1, MIR22HG, MIR23A, MIR26B, MIR27A, MIR300, MIR301B, MIR3117, MIR3124, MIR3128, MIR3139, MIR3143, MIR3154, MIR3178, MIR3180-4, MIR3180-5, MIR3181, MIR3185, MIR3187, MIR3188, MIR3189,
MIR3190, MIR3195, MIR320A, MIR337, MIR340, MIR345, MIR34AHG, MIR3613, MIR3619, MIR3621, MIR3659HG, MIR365A, MIR3661, MIR3663, MIR3667HG, MIR3678, MIR3681HG, MIR3688-2, MIR375, MIR378D2HG, MIR381, MIR3908, MIR3913-1, MIR3922, MIR3928,
MIR3936HG, MIR3939, MIR3945HG, MIR3976HG, MIR4258, MIR4274, MIR4281, MIR4284, MIR4300HG, MIR431, MIR4418, MIR4422, MIR4425, MIR4428, MIR4429, MIR4434, MIR4449, MIR4453HG, MIR4458HG, MIR4462, MIR4466, MIR4470, MIR4475, MIR4479, MIR4481,
MIR4482, MIR4487, MIR4488, MIR4489, MIR4492, MIR4497, MIR449C, MIR4500HG, MIR4505, MIR4512, MIR4514, MIR4515, MIR4518, MIR4519, MIR451B, MIR4521, MIR4522, MIR4525, MIR4536-1, MIR4632, MIR4645, MIR4656, MIR4660, MIR4662A, MIR4664,
MIR4672, MIR4674, MIR4684, MIR4688, MIR4692, MIR4701, MIR4716, MIR4726, MIR4727, MIR4733, MIR4734, MIR4754, MIR4767, MIR483, MIR487B, MIR4999, MIR499A, MIR5003, MIR505, MIR5087, MIR5091, MIR5093, MIR513C, MIR5188, MIR5191,
MIR548AA2, MIR548AL, MIR548AQ, MIR548AW, MIR548H2, MIR548X2, MIR548Z, MIR552, MIR5588, MIR5589, MIR5591, MIR5684, MIR5690, MIR5695, MIR5696, MIR5707, MIR5708, MIR575, MIR5787, MIR584, MIR589, MIR606, MIR6068, MIR607, MIR6070,
MIR6075, MIR6089, MIR6090, MIR6124, MIR624, MIR638, MIR649, MIR6514, MIR652, MIR659, MIR665, MIR6722, MIR6745, MIR6766, MIR6779, MIR6781, MIR6782, MIR6796, MIR6798, MIR6809, MIR6815, MIR6853, MIR6860, MIR6863, MIR6881,
MIR7-3, MIR7-3HG, MIR7106, MIR7153, MIR7155, MIR760, MIR762HG, MIR764, MIR766, MIR769, MIR7845, MIR7848, MIR7850, MIR7854, MIR7973-1, MIR7973-2, MIR7977, MIR8063, MIR9-1, MIR9-1HG, MIR9-3HG, MIR933, MIR99AHG, MIRLET7I, MIRLET7IHG,
MIS12, MIS18A, MIS18BP1, MISFA, MISO1, MISP, MISP3, MITD1, MITF, MIX23, MKI67, MKKS, MKLN1, MKLN1-AS, MKNK1, MKNK1-AS1, MKNK2, MKRN1, MKRN2, MKRN2OS, MKRN3, MKS1, MLEC, MLF1, MLF1-DT,
MLF2, MLH1, MLH3, MLLT1, MLLT10, MLLT3, MLLT6, MLPH, MLST8, MLX, MLXIP, MLXIPL, MLYCD, MMAB, MMACHC, MMADHC, MMADHC-DT, MMD, MME, MMEL1-AS1, MMP11, MMP15, MMP17, MMP2, MMP24OS,
MMP28, MMRN1, MMRN2, MMS19, MMS22L, MMUT, MN1, MNAT1, MND1, MNMIP1, MNS1, MNT, MNX1, MOB1A, MOB1B, MOB3A, MOB3B, MOB3C, MOCOS, MOCS1, MOCS3, MOG, MOGAT1, MOGAT2, MOGS,
MOK, MON1B, MON2, MORC2, MORC3, MORC4, MORF4L1, MORF4L2, MORN1, MORN2, MORN4, MORN5, MOSMO, MOSPD2, MOSPD3, MOV10L1, MOXD1, MPC1, MPC2, MPDZ, MPG, MPHOSPH10, MPHOSPH10P1, MPHOSPH6, MPHOSPH8,
MPHOSPH9, MPI, MPIG6B, MPLKIP, MPND, MPO, MPP1, MPP2, MPP3, MPPE1, MPPED2, MPRIP, MPST, MPV17, MPV17L, MPV17L2, MPZL1, MPZL2, MR1, MRAP2, MRAS, MRC2, MRE11, MRFAP1L1, MRFAP1L2,
MRGPRG-AS1, MRI1, MRM2, MRNIP, MRNIP-DT, MRO, MROCKI, MROH1, MROH5, MROH6, MROH8, MRPL1, MRPL10, MRPL11, MRPL12, MRPL13, MRPL14, MRPL15, MRPL16, MRPL17, MRPL18, MRPL19, MRPL2, MRPL20, MRPL20-AS1,
MRPL21, MRPL27, MRPL28, MRPL3, MRPL30, MRPL32, MRPL33, MRPL34, MRPL35, MRPL36, MRPL37, MRPL38, MRPL39, MRPL4, MRPL40, MRPL41, MRPL42, MRPL44, MRPL45, MRPL47, MRPL48, MRPL49, MRPL50, MRPL51, MRPL52,
MRPL53P1, MRPL54, MRPL57, MRPL58, MRPL9, MRPS10, MRPS12, MRPS14, MRPS15, MRPS17, MRPS18A, MRPS18B, MRPS18C, MRPS2, MRPS21, MRPS21P7, MRPS22, MRPS23, MRPS24, MRPS27, MRPS30, MRPS30-DT, MRPS31, MRPS31P5, MRPS33,
MRPS34, MRPS35, MRPS5, MRPS6, MRPS7, MRPS9, MRRF, MRS2, MRTFA, MRTFB, MRTO4, MS4A3, MSANTD2, MSANTD2-AS1, MSANTD4, MSH2, MSH3, MSH4, MSH5, MSH5-SAPCD1, MSH6, MSI2, MSL1, MSL2, MSL3,
MSMO1, MSMP, MSN, MSR1, MSRA, MSRB1, MSRB2, MST1, MSTO1, MSX1, MSX2, MT1A, MT1F, MT1X, MT2A, MTA1, MTA2, MTA3, MTAP, MTARC1, MTARC2, MTBP, MTCH1, MTCH2, MTCL1,
MTCL2, MTCYBP45, MTDH, MTERF2, MTERF3, MTERF4, MTF1, MTF2, MTFMT, MTFP1, MTFR1, MTFR1L, MTFR2, MTG1, MTG2, MTHFD1, MTHFD1L, MTHFD2, MTHFD2L, MTHFR, MTHFS, MTHFSD, MTIF2P1, MTM1, MTMR10,
MTMR11, MTMR12, MTMR14, MTMR2, MTMR3, MTMR4, MTMR8, MTMR9LP, MTNAP1, MTND4P18, MTND4P28, MTND5P17, MTND5P30, MTNR1A, MTO1, MTOR, MTPN, MTR, MTRES1, MTRES1P1, MTREX, MTRF1L, MTRF1LP1, MTRFR, MTRR,
MTSS1, MTSS2, MTTP, MTURN, MTUS1, MTUS1-DT, MTX1, MTX2, MUC1, MUC12, MUC13, MUC5B, MUCL1, MUL1, MUS81, MUTYH, MVB12A, MVD, MVK, MVP, MX1, MXD1, MXD3, MXD4, MXI1,
MXRA7, MYADM, MYBBP1A, MYBL1, MYBL2, MYBPHL, MYC, MYCBP, MYCBP2-AS1, MYCBPAP, MYCL, MYD88, MYDGF, MYEF2, MYEOV, MYH10, MYH11, MYH14, MYH16, MYH7, MYH7B, MYH9, MYH9-DT, MYL11, MYL12-AS1,
MYL12A, MYL12B, MYL2, MYL5, MYL6, MYL6B, MYL6B-AS1, MYLIP, MYLK, MYLK3, MYLK4, MYMK, MYNN, MYO10, MYO15A, MYO15B, MYO18A, MYO18B, MYO19, MYO1A, MYO1B, MYO1C, MYO1D, MYO1E, MYO1H,
MYO3B-AS1, MYO5A, MYO5C, MYO7B, MYO9A, MYO9B, MYOCD, MYOF, MYOM1, MYOM3, MYORG, MYOZ3, MYPOP, MYRF, MYRF-AS1, MYRIP, MYSM1, MYZAP, MZB1, MZF1, MZT1, MZT2A, MZT2B, N4BP1, N4BP2,
N4BP2L2, N4BP3, NAA10, NAA15, NAA16, NAA20, NAA25, NAA30, NAA35, NAA38, NAA40, NAA50, NAA50P2, NAA60, NAA80, NAAA, NAALAD2, NAB1, NAB2, NABP1, NABP2, NACA, NACA4P, NACAD, NACAP8,
NACC1, NACC2, NADK, NADK2, NADSYN1, NAE1, NAGA, NAGK, NAGLU, NAGPA, NAGPA-AS1, NAIF1, NAIP, NALT1, NAMPT, NAMPT-AS1, NANOS1, NANOS3, NANP, NANS, NAP1L1, NAP1L2, NAP1L3, NAP1L4, NAPA,
NAPEPLD, NAPG, NAPRT, NAPSB, NARF, NARF-AS2, NARS1, NARS2, NASP, NAT1, NAT14, NAT9, NATD1, NAV2, NAV2-AS3, NAV2-AS5, NAXD, NAXE, NBAS, NBEAL1, NBEAL2, NBN, NBPF1, NBPF11, NBPF15
